Relations of Saccharomyces cerevisiae LSM4 in curated interaction databases, through Pathway Commons

LSM4 interacts with AAR2 (IntAct) [PMID 16429126]; ADH1 (IntAct) [PMID 16429126]; ADH3 (IntAct) [PMID 16429126]; BUD31 (IntAct) [PMID 16429126]; CDC40 (IntAct) [PMID 16429126]; CWC22 (IntAct) [PMID 16429126]; DCP1 (IntAct/BioGRID) [PMID 10688190, 10761922, 10900456, 16429126]; DCP2 (IntAct/BioGRID) [PMID 10900456, 16429126, 18467557]; DEF1 (IntAct/BioGRID) [PMID 18467557]; DSN1 (BioGRID) [PMID 21107429]; ECM2 (IntAct) [PMID 16429126]; EDC3 (IntAct/BioGRID) [PMID 16429126, 18467557]; GBP2 (IntAct) [PMID 16429126]; ISY1 (IntAct) [PMID 16429126]; LSM1 (IntAct/BioGRID) [PMID 10428970, 10688190, 10747033, 11805826, 16429126, 16554755 and 4 more]; LSM2 (IntAct/BioGRID) [PMID 10428970, 11805837, 16429126, 16554755, 18467557, 20108977 and 2 more]; LSM3 (IntAct/BioGRID) [PMID 10428970, 10747033, 16429126, 16554755, 18467557, 18719252 and 4 more]; LSM5 (IntAct/BioGRID) [PMID 10428970, 10900456, 16429126, 16554755, 24240276, 26829225]; LSM6 (IntAct/BioGRID) [PMID 10428970, 10688190, 10900456, 16429126, 16554755, 18467557 and 2 more]; LSM7 (IntAct/BioGRID) [PMID 10428970, 10688190, 11805826, 16429126, 16554755, 18029398 and 2 more]; LSM8 (IntAct/BioGRID) [PMID 9207794, 10428970, 10688190, 10747033, 10900456, 16554755 and 5 more]; MSL1 (IntAct) [PMID 16429126]; MUS81 (IntAct/BioGRID) [PMID 10900456]; PAB1 (IntAct/BioGRID) [PMID 16429126, 20108977]; PGK1 (BioGRID) [PMID 17513695].
LSM4 interacts with PRP19 (IntAct/BioGRID) [PMID 11804584, 16429126]; SLF1 (BioGRID) [PMID 22271760]; SNU13 (IntAct) [PMID 18953335, 26829225]; SSA1 (IntAct) [PMID 19536198]; SSA2 (IntAct) [PMID 16429126]; STN1 (IntAct/BioGRID) [PMID 10900456]; TPS2 (IntAct/BioGRID) [PMID 11805837]; VAC14 (IntAct/BioGRID) [PMID 10900456]; VPS72 (BioGRID) [PMID 10900456]; XRN1 (IntAct/BioGRID) [PMID 10900456, 16429126, 16554755].
LSM4 is in a complex with LSM1 (IntAct) [PMID 14681455, 17513695, 19279404, 23392247, 24139796]; LSM2 (IntAct) [PMID 10369684, 11804584, 14681455, 15075370, 17513695, 19279404 and 4 more]; LSM3 (IntAct) [PMID 10369684, 11804584, 14681455, 15075370, 17513695, 19279404 and 4 more]; LSM5 (IntAct) [PMID 10369684, 11804584, 14681455, 15075370, 17513695, 19279404 and 4 more]; LSM6 (IntAct) [PMID 10369684, 11804584, 14681455, 15075370, 17513695, 19279404 and 4 more]; LSM7 (IntAct) [PMID 10369684, 11804584, 14681455, 15075370, 17513695, 19279404 and 4 more]; LSM8 (IntAct) [PMID 10369684, 11804584, 14681455, 19941820, 22762203, 23392247]; SNU13 (IntAct) [PMID 11804584, 14681455, 19941820, 22762203].